Organism: Homo sapiens
Source: Harmonizome dataset TISSUES Experimental Tissue Protein Expression Evidence Scores
Set type: tissue
Association: protein-tissue associations by integrating evidence from experimental studies
Measurement: association by data aggregation

Genes (10):
RPL37A TMSB4XP8 VIM RPS18 RPL41 UBC APOD S100A10 TMSB4X TPT1

Gene list: sympathetic chain
Either of the pair of ganglionated longitudinal cords of the sympathetic nervous system of which one is situated on each side of the spinal column. (BRENDA Tissue and Enzyme Source Ontology, BTO_0001834)
